Organism: Homo sapiens
Source: ChEA3 tissue library, ovary
Content: genes co-expressed with the factor in samples of this tissue

Co-expressed genes (300):
HOXA9, BEGAIN, TLX3, HOXA10, HOXA7, RP1-228P16.1, RP11-326L17.1, SMOC1, CTB-75G16.1, CPS1, NPY4R2, PRKAA2, BTBD3, HOXC11, SLC16A6, AC018804.6, ADGRG6, AK4P3, RPS24P17, L1CAM, AL772307.1, TGFBR1, MFSD12, MYO1E, PITX3,
YAP1, CTB-162E12.1, PPIAP7, RP11-452D2.1, MATCAP2, RP11-667K14.8, RP11-831F12.3, OTOR, EEF1GP6, MTND6P18, PRELID1P2, IGLV3-32, KCTD9P2, RP3-467N11.2, OR4A45P, RP11-561N12.8, AF196972.4, RP11-537I16.2, PTPN2P1, RP11-748H22.1, HOXA10-HOXA9, GLULP4, RP11-468E2.6, RP11-347C18.4, JKAMPP1,
RP11-420J11.1, NKX6-3, RP11-54I5.1, NPNT, EPAS1, YBX2P1, RP11-335G20.7, RP11-123J14.4, OR10V3P, SLC12A3, AC002543.2, KCNA1, RP3-323K23.3, RPS10P16, RP5-875O13.7, AC090453.1, GFM2, MSX2, FIBCD1, RP11-470B22.1, TEX21P, SFTPA2, OGFRL1, NPM1P38, SP9,
PRDX3P3, RP11-10I6.2, POM121L10P, EIF4BP9, INTS6P1, RP11-486G15.1, RRM1, CLEC4D, YPEL5P2, MYPN, RP11-1094M14.7, LIPF, ADAT1, ACOT9, RP1-85D24.1, EREG, EGFR, RP11-713C19.2, POU3F2, PNKDP1, DNER, HMG20B, LRRC43, OR10J6P, BMP2,
RPL15P3, HS6ST2, RP11-248J23.7, DPY19L1P2, ATP5PBP2, ITGB1, OTUB2, UBASH3B, SLC16A4, ISCA1P1, HAVCR1, SSU72P6, PLCXD2, DMRTA2, GS1-164F24.1, HOXA13, SCIN, ADAM9, GKN2, RP11-666O2.5, RP4-559A3.7, OR14A16, AC243587.1, HMGN2P5, ACO1,
MTARC1, SPNS2, HEY1, BICC1, ZDHHC8BP, OPN3, MAGEA8, RP11-298A10.2, AC092610.12, FAM47B, HSPA4L, PGK1, AFAP1, KLHL13, GSDME, CA15P1, RPL7P12, ADARB1, IFNWP19, RP11-80H5.5, MRC2, RBPJL, ASS1P2, ACSM6, IGFL1P1,
LIMCH1, CCDC34P1, MIER2, TEKTIP1, MPIG6B, TPM3P6, MAGEB2, C11orf91, CTB-50L17.2, LDHAL6B, MYL3, KRT7, DUSP4, MED14, NALF1, LANCL1, RP4-591B8.2, PGAM1, DNM1P34, CRYBB3, SYDE1, GLP2R, SIGLEC18P, KRT8P49, IL20RB,
OSBPL5, DNAJC19P9, SFRP1, RPL31P50, RASD2, FSTL3, NDUFB4P8, ASB9P1, PON2, GJA9, PRPS1, LDHA, RP11-111F5.2, RP9, AF277315.13, SRGN, RELN, SLC16A3, SERTAD4, RPL7AP8, IKBIP, PVR, RP11-267M23.6, KRT18P29, CA9,
BARX1, FOXC2, POLA1, GAL3ST2, SLC39A10, SMS, LSM11, RP11-520B13.8, GALNT14, SFXN3, ARMCX5, CTC-287O8.1, PHLDB2, POFUT4, NHS, GALNT2, GSG1L2, RP11-460N20.4, P3H2, GGT4P, KB-1027C11.4, RPS15P9, PKDREJ, HFE, NPY4R,
PAQR5, VTA1P2, OSBP2, SLC1A1, USP17L8, VSTM2B, AFG2B, RPL21P44, ADAM21, RPL7AP28, SHB, RP5-827A12.2, JPT2, POGLUT2, PRSS46P, ALPI, DDX59, EIF4A2P2, LOXL2, TCP10L2, BASP1, SPDYC, ABCA3, IGFBP7, P3H4,
GCNT2, MAGEA1, VN1R51P, MAPK4, EIF4EP3, ACTG1P10, DNAJC9, KIFBP, CRIM1, CCDC61, AKR1B1, DNAJC28, CLPP, LGALS1, SNRPCP5, BMP6P1, GALNT11, ID1, HSDL2, SEC13P1, LAMA1, HPCAL1, MAGEA3, RP1-241P17.4, OPN1MW2,
RP11-187C18.3, BEND4, RP11-212D19.4, PCNPP1, AC024162.2, MTCP1, IGLVV-58, RP11-26J3.4, OPN1LW, POU3F3, ENTPD7, CEMIP2, TAS2R6P, BNIP3P5, DPY19L2P5, PODXL2, GCNT2P1, B4GAT1, TFAP2B, HOXC13, RP1-169K13.3, MRPS35P3, RP11-343C2.7, IMPA2, SRP9P1

Transcription factor: HOXA11 (homeobox A11)
